Organism: Homo sapiens
Source: Harmonizome dataset TISSUES Curated Tissue Protein Expression Evidence Scores
Set type: tissue
Association: protein-tissue associations by integrating evidence from manual literature curation
Measurement: association by literature curation

Genes (1540):
KCNT1, UBL3, SPOCK2, PNKD, ZC3H12B, GABRA2, GSN, MRAS, LOXL1, ARL8B, WEE1, HTR3A, NDUFAF4, PHIP, GOLT1B, ACSF2, NECAB2, SERPINE2, SQSTM1, FARSB, ANKRD19P, CAMKK1, TAX1BP1, TRH, WWTR1,
CFAP52, ZBTB33, HS6ST2, RNF208, FLI1, EXOG, SLCO1C1, ZDBF2, COPB1, RNPS1, ZNF708, KCNJ13, KCNB1, ZNF620, USP12, PHACTR1, NAP1L6P, FGD6, MLH1, CINP, BACC1, CCAR2, ZMYND11, SLC6A7, CAPN15,
SLCO2B1, SH3TC2, SLC2A3, OR13A1, RRN3, FLYWCH1, TMEM144, METTL24, KLHDC1, CACNG4, CELF6, CYP26B1, EML4, PRKCD, MTMR9, IDH3A, SIAE, CWF19L1, TSNAX, MC4R, ITM2C, TPGS2, PTPDC1, ANK3, MAP3K5,
ZNF384, BCKDHB, PRMT6, GPBP1, CNOT12, HMGN4, LPCAT1, SEPTIN3, ID2, RBM26, RAB4A, GON4L, COPS3, ITIH5, MAP7D1, AKR1B1, SETD3, LRTM2, NCKIPSD, BMPR2, ELOA, PCDH17, MAD1L1, CES5A, CFAP91,
ATP6V1A, SDHA, HSPBP1, DENND5A, PI4K2A, MAPK9, UQCRC1, XPC, TOR1B, AKAP7, PLEKHH1, ITPKB, DNAH6, VAMP7, BCORL1, PEX10, NDNF, RAB5A, WNT10B, GRK1, KCTD13, MPP2, C14orf132, CLCN6, RASSF8,
FAM234A, DNM1L, HAUS8, GABBR2, BTBD7, FAM107B, CAPZA2, RAB26, ADAR, EHHADH, TOR1A, TSC2, UBE2J2, ACAT2, KLHL9, ZNF354B, DPYSL5, ZNF212, DDB1, UBE2W, NR1D2, ASPH, RPE65, PLXNA4, TOB1,
N4BP3, H2BC18, RASGRP1, SETX, RANBP10, CDH1, SRPRA, TGFB1I1, PPP2R5D, PHF14, ARHGAP21, CBFA2T2, STOML1, ZNF611, RFC5, ANKRD28, REM1, ZNF826P, IFT22, BTBD10, MEGF9, NGLY1, PPP1R18, HMBOX1, CHRNA7,
KCNA1, ABCG4, EXD2, TNRC6B, ECPAS, SEPTIN2, PITPNM3, DRD2, ARMC6, NPEPL1, ELMOD1, STRIP1, PPIA, CCDC126, NOL3, SPIDR, MIR3187, SLC30A3, TRAF1, ZSCAN18, L3MBTL2, PPP1R9B, KCNIP3, ATP8A2, MTMR7,
PORCN, KIF1C, SKIDA1, CALD1, SYNGR3, KITLG, LDLRAD2, GBGT1, FBXL5, RLBP1, STUM, DPP10, SCNN1D, RAP2A, TLK1, DKK3, NEK4, TUSC2, ZNF2, PDIA2, ATP2B2, ANKRD42, ORC4, SYT11, CNPY3,
ATXN10, H3C6, CDC42, FRAS1, MRPL50, MED21, RHOT1, PDE4C, GRIK4, RSKR, LDLR, SLC35E3, FAM234B, D2HGDH, SLC3A1, TMEM165, LMBR1, ME3, ARL8A, SCN3B, SDHC, HAX1, MAP1S, RBM25, PLA2G4C,
PARP9, PTPN7, CD164, TTYH2, MBP, PSMD9, PHACTR3, CEP44, NFIB, PPP4R2, LGALS8, HTT, PIAS1, TTC8, CKMT1B, ZNF138, GRM2, DCLK2, MYCT1, MTHFR, FLRT1, ZNF618, TSFM, ARHGAP33, BLTP2,
COX4I1, RMDN3, WDR36, SLC16A3, CAP2, KCNK4, DNER, ZNF41, HS6ST3, ECEL1, ZNF25, EEF1E1, HOXA10, CFC1, AFTPH, ABCF3, UTP11, SLC25A34, RNF13, BCL7B, GABRG2, KALRN, ADGRA2, SEPTIN4, IPCEF1,
ING2, ZFP90, SYT3, BRSK2, SATB1, NOVA1, CACNA1C, ZNF506, TBCEL, EPS8L2, MAPK10, EXD1, IFRD1, GFRA1, NSG2, SYT1, HOMER2, LSR, TMEM130, ID3, RPH3A, CACNG3, ACVR2A, PDE2A, EIF5A,
PRKAR1B, MCF2L, UBQLN2, AIF1L, ZNF442, DLD, SYT16, PRCC, HIPK2, H3C10, C1orf35, BEGAIN, KLC4, SYBU, CFC1B, BRINP3, SLC16A4, DNAJA3, TNFAIP1, DEAF1, SNTG1, GMFB, GABRA4, CNNM1, MSTO1,
ARFGAP2, DNALI1, C1QTNF3, RXRA, PCYT1B, RXFP3, GEM, POLR3G, ATP10B, COQ10B, GPI, TMEM41B, ZNF658, GSS, STOX1, THEMIS, PPP3CA, ACAP3, SPOCK1, LRRC4C, ERCC6L2, MDH1, ZNF439, NELL1, RDX,
DDX3X, SHISA6, EXT2, NPY2R, ARPP19, RAP2C, MTRF1, NDUFS3, HOGA1, RTN3, ENKUR, SLC1A4, TBC1D1, GNA13, OR7A5, PARG, PEX5L, SLC7A10, PEG3, DRC1, TMEM223, PPP2R5C, GOT2, MKKS, NME7,
PCSK2, ACLY, FGF12, GCLC, C1QTNF9B, SYNDIG1, PRRG1, STXBP1, PARP3, ELP5, LGI3, BEST1, CYP2J2, KIAA0319L, H2BC11, SLC1A3, LRRC4B, FYTTD1, CACNB4, NMRK1, BRF2, BCAS1, ZBTB42, SRP9, MRFAP1,
LAMP5, ATIC, CTNNA2, PNPLA5, PNPLA4, PTPRR, TMEM132C, PPME1, MAP7, ALDH7A1, RAN, RNF170, APP, RXFP1, DPF1, ASPHD2, COPS8, TFE3, PCNX4, ENTPD5, INPPL1, THRA, SKAP2, NKX6-2, ADM,
SLC4A10, ACOT7, S100A1, RPAIN, DDOST, RNF207, NT5DC1, PAFAH1B1, PTGES3, ZBTB18, ZNF214, VEZT, SNRPG, S1PR3, IPO9, IDH2, ZNF569, CAPN5, PLXDC1, SUMO1, RNF7, LHFPL6, PDYN, PHYHD1, CCNO,
EZH1, PACS2, VPS37C, SLC4A2, CHRNA4, LRP2BP, SIAH3, BTD, INTS3, TSC22D1, PCP4, SMIM8, FAAP20, BTN3A1, ZCCHC4, ATRNL1, ZNF664, HOMER1, TMTC1, EFS, MAML2, SPOCK3, NDRG2, H3C12, CHN1,
NRGN, ATP13A4, CACNG5, KCND2, HPCA, BLTP1, GALNT11, SHANK1, DGKH, MEF2A, AKAP8L, MOG, CUL9, UGT2A1, ARB2A, HEATR5B, SEC22C, DMAC2L, OPCML, CRELD1, ADD1, NT5C2, WDFY3, DNAAF4, ANO3,
TMEM128, EXTL2, CACNB1, LIN7A, CYP2G1P, NEK6, DENND1A, ARHGAP36, TMEFF1, GJB1, RERG, P4HTM, RALB, CA10, EMC7, SLC25A48, ABCA11P, PRAF2, MOGS, SLC25A23, STMN4, TPD52, H3C3, LANCL3, OLIG2,
JMY, SIRPB1, LPAR6, CDK5RAP2, SPIN3, CKMT1A, CREG2, BCAN, CHRNB2, TDRD5, AIFM3, MXI1, SOX14, RICTOR, SLITRK3, OR2S2, FDFT1, FAM171B, OAT, ZDHHC9, CACNA1A, GJC2, CHIC1, ADORA1, ATP2B3,
GABARAP, NFIC, KLF3, PTPN5, ADORA2A, NT5M, RAD52, TESPA1, RRAGD, PXDC1, ZNF600, PTGS1, LHFPL5, MTCH2, C1QTNF8, SMARCE1, H3C2, TLR4, NEUROD6, CORO2B, RHPN2, CMTM8, PHF6, VASP, CTNNA1,
FLII, USP43, PPIL2, EIF3F, H3C4, RRAS2, PLPPR4, ZNF34, MPP7, MICALL2, NUDT3, INTU, MRTFB, JADE1, CMSS1, RNF111, HOXD1, AP3B2, TPRG1L, MMGT1, NME9, KCNH2, ARAP3, ATP6V0A1, PTK2B,
TENM2, DEPDC4, SLC60A1, USP34, ATXN7L3, ABHD13, PDHB, GDPD2, CDIP1, ADCY3, NEMP1, GPR142, METTL18, ZNF662, TSSK1B, RUNDC3A, SERPINA3, PLEKHM3, SHPRH, RGS3, GIN1, R3HDM1, NRIP2, OSBPL8, RAP1B,
ABHD5, RNASEK, TSPYL2, PYCR3, NDEL1, DNAH7, NUAK1, YWHAE, KCNJ4, KCNE4, CD55, ATP6V1B2, RGS19, SLCO4A1, NYAP1, PLLP, PHF24, ZNF346, KIF1A, ETNPPL, RAB14, APBB1, SMOX, PPIL4, WFS1,
CTXN2, PON2, ELOVL7, ELAC2, AGTPBP1, KCNIP4, NCEH1, NIM1K, GNG7, P2RY13, GRID1, CYP46A1, FDXR, NKPD1, SNRPF, CAMTA2, PSMC6, KCNH6, PHF2, FOLH1, CCDC167, EHD3, NDRG4, SLC26A4, RSPO3,
C2CD5, RHOBTB3, AMZ2, PIP4K2A, CNN3, MAP9, TMEM214, BBS10, NARS1, MYO1H, RPS6KC1, SNN, HSDL2, GPR61, KCNC2, USP54, COX10, MAPKAP1, MAP1LC3A, WSB2, NIPA1, CENPN, SLC14A1, LHX6, GEN1,
PABPC5, HADHA, HPGDS, SIRT5, TRPM3, PLS3, ADRA1A, CDK18, CDK5R2, LAT2, RAB2A, ABCB8, CALB1, AIDA, NPY5R, B3GALT2, RANBP2, RASD1, KDM2B, GPR155, CGN, TOX2, NSD2, LONRF2, CNR1,
PRDM10, RPL28, FARS2, KCND3, KIF13B, NCOA7, ADIPOR2, GJC3, RAB27B, DOP1A, PPM1K, CRHR2, MRPL11, OLFM3, SERPINI1, DDI2, CADM4, CNTN1, ERMARD, THAP10, SLC22A1, AKAP13, LARP6, DPP6, USP39,
NDST3, PNMA5, ARPP21, RSL1D1, HLF, MYBPC1, RNF121, NMNAT3, KIF1B, ACP1, SLC18A2, RASGEF1A, RALYL, MYH11, DHX29, SVOP, SEC31A, FIP1L1, CLDND1, CARM1, PCDH9, TAFA5, FAM3A, DDX23, SGK1,
ANKS1B, FICD, FAIM2, EPB41L1, FRMD4A, SGSM3, EPOR, BLMH, ARNT2, CES4A, CD99L2, NCOR2, NEIL2, FBXL4, CBR1, IWS1, SETDB2, EMC1, UBE2F, RPF1, SLC16A14, ETV4, CCDC77, H3C11, AMIGO1,
MTHFS, CKB, LRGUK, EGLN1, LSM1, CANT1, PCDH19, MYO16, LRRC49, HBS1L, FMNL2, ENTPD6, PALM2AKAP2, NISCH, PRKCB, ADCY2, CRHBP, ICE1, MOSPD2, SGCE, STK25, PPP2R2B, PLD5, NOS3, HYDIN,
DTNA, MLANA, BCL7A, GARS1, AFDN, ACP7, C1QTNF5, MAT2B, NDOR1, GAP43, LYPD1, KNDC1, MECR, ZNF649, HCK, PSMD10, SGIP1, CHRNA6, MIB1, PLD6, GRAMD2A, CX3CR1, CHMP5, VMA22, GALNT17,
SCP2, DAOA, ATG2A, TTR, ANKRD34A, SH3D19, DHRS11, TLE5, SUN1, LEF1, LCP1, CRHR1, FAM169A, YAF2, SMN1, TYW1, CFLAR, MITD1, CNIH4, IMPA1, CDC50A, XPO1, RAB2B, NWD1, GALR2,
PCCB, ARHGEF3, RPN1, ATP2B1, LMCD1, NUP153, OPN4, BCLAF3, TMEM273, GPR17, VPS45, NSUN5P2, HCFC2, THY1, GJB6, OPRD1, ZNF324B, SLC18B1, PIP5K1A, ANGPT2, ATP6AP2, PRUNE1, LRRC57, CD47, IFI16,
ELK1, SLC9D1, RBM24, SCG2, HTR2C, PAK6, H3C1, SUSD1, STYK1, ARHGEF7, NXPE3, CASQ2, PRICKLE4, ALDH6A1, PIGH, RASGRP2, MON2, NODAL, SERTAD2, NOTO, DNAJA2, PDE4B, TMEM108, RAB18, TAF6,
UST, COMMD1, RIPOR1, KLHL21, ARHGEF33, GPR183, ENC1, ENO2, UCK1, AP1S1, ALPL, RRM2B, UBE2E1, ZMYND8, HTR4, ITGA3, SYP, TAFA1, GCOM1, ASTE1, KL, PCNP, NRG1, DMTN, HECTD2,
KLK8, EYA3, FYRD1, GRIA1, CRTC1, AHCYL2, VWA8, ABR, PTGR1, GK5, RBM4B, ELP3, SUMO3, ZNF329, STXBP6, CLK1, CHCHD7, PIRT, ARHGEF9, RAPGEF4, SMC6, UBA6, PDE8B, NDUFS1, SLC6A8,
CPT1C, PREX1, LPIN1, SLC22A15, PDE6B, KIF16B, FRMPD2, WTAP, ALDH1L1, KCNJ1, CNNM3, LPAR1, ACTR3B, KLK7, ASB8, KIF5A, DAPK1, PNPLA8, CYB561, SLC16A12, TMEM132D, ATP13A2, PIP4P1, TAF1B, KLF10,
PKN1, PHC3, SLC4A3, TRMT10B, OR2H2, GAPT, PPM1F, PSD4, COX7A2, HAAO, CISD3, NPTX1, GPR12, TMEM255A, GTF3C3, STT3A, HSPA13, PDIA6, SNX32, DGCR6L, FAM20B, TBC1D2, DST, CCDC88A, MSMO1,
GAL3ST4, SLC5A11, GSDME, PDPR, PDE8A, SEMA4F, ROM1, PKD1L2, ELP1, PUM1, IL13RA1, IMP4, PSTK, SLC1A2, SASS6, NTM, LHX2, NUP93, TAS2R1, STKLD1, TARDBP, SYNPR, ZC3H12C, PRMT9, ZNF540,
ADCYAP1R1, LRPPRC, NQO1, OMA1, MRAP2, TMTC3, CTNNB1, ALDH18A1, DNAAF5, HARS1, ENTREP2, ING5, SLC30A8, TAF11, SNAP25, OTUD6B, GNPDA2, C1QTNF9, CADM2, SHISA5, RHOB, H3C7, CLSTN1, ZC3H6, PAPLN,
RPRD1B, MFAP3L, NELL2, SULT4A1, LHFPL1, UBE2G1, EVI2A, UBAP1, TCF4, KLHL2, H3C8, GABRG1, SNX14, TDRD7, CHMP3, MSL3, KLF4, FN1, MYRIP, CHRFAM7A, AAGAB, PKIB, CSTPP1, UBE2A, ARHGEF28,
GNA12, UPK3B, PRND, TMEM47, VPS8, SLC17A7, SMN2, LINGO1, MTURN, TMED4, COPZ1, BASP1, NOL9, BAIAP3, SLC39A14, ATG14, CMKLR2, TNS3, OTUD5, MTNR1A, PPP4R3B, GSKIP, AARSD1, SDCCAG8, UPRT,
MPP1, ABCG2, SPHKAP, PACSIN1, ATXN2L, CARNS1, DRC8, HSP90AB1, ITGA6, TVP23A, EIF2AK1, PPFIA2, GRIA3, GFRA3, TMEM67, NPNT, DMD, RYR2, DNAJC5, ELN, HDAC10, TIGD6, AIFM2, BMP8B, FXYD6,
OLA1, CLTA, ABTB3, GLUD1, ANAPC4, NRCAM, ZSCAN1, CADPS, PIGT, S1PR1, RNF20, PHKA2, ALDH4A1, KIF22, GTPBP8, IFNGR1, ZNF839, NPAT, PARS2, MFSD8, PI4KAP2, DDX41, SRD5A1, HHAT, NEGR1,
CCDC3, LRRN3, FRMPD4, GCA, GSTM5, RGS18, SLC25A12, DDX17, NLK, KIZ, HTR6, DNAAF1, MRO, SLC7A8, EOGT, ASRGL1, KIF6, GTF2H1, JAZF1, SHOC2, CYP7B1, KCTD18, TUBA8, PLAAT3, LIMK1,
YIPF1, TACO1, MTREX, HPCAL4, DRD5, KCTD1, CHRNB3, NR2E1, DYNLT3, EML2, TPM1, HERC6, DBNDD1, UBE4B, NFASC, IFIT5, IL34, SPRY2, RRAGA, ZFP82, SLC1A1, HAP1, SPAG16, HDX, ZNG1B,
ATP5MC3, SAP18, SLC6A17, LMNA, ASIC2, AP3S2, CHN2, TNK2, FOXJ3, FOXRED1, PER1, PGPEP1, PMS2, MFRP, DNAJC24, PRKCZ, BMPER, ZNF211, SLC25A29, NALF1, PHYHIPL, CYB5D2, ERBB3, GNAQ, MED15,
KCNAB1, GPT2, GLTP, TIMM44, SULT1A1, RASGRF2, SARAF, USP4, FUT8, CHID1, PAQR6, ADRA1D, ACTR8, HLA-B, STX1A, SCRN3, SLC37A3, CCN3, PRPF40A, VWC2L, EPHX1, ARL13B, TMED10, SYVN1, CHD6,
MRPS25, SEC23A, SYNGAP1, KCNQ2, MCAT, EVA1C, LMO3, HERC3, CPED1, AGBL4, GARNL3, GNA14, NUDT12, TAFA2, SRP9P1, CPEB4, GLRB, ASMT, MYBBP1A, SRSF2, PCDH10, SLC4A8, PRPF40B, SPAG6, CLEC18A,
DCUN1D1, TPK1, GRIK5, RUFY2, SCRN1, GPR85, CCNL2, CHP2, PLCD1, ATOH8, SLC6A12, ZNF180, ELAVL3, SLF1, CCKBR, RTP5, EPHA4, ANO10, CDH12, SPP1, TYW1B, KCNJ6, ARID4B, ZNF621, ZDHHC8,
PRKCG, RAB40B, TRAFD1, FAXDC2, RBP7, EFNB3, MBD6, HACE1, DRC11, JMJD1C, ZFTRAF1, WNT4, SERTAD4, MRPL10, SLC13A3, PELI3, OPALIN, HEBP1, GSTK1, SEC22B, PLCD3, CREBZF, KCNN2, RGL2, NAPB,
KCNN1, TMEM220, UNC5B, TEPSIN, NFKB1, TAMM41, KCNAB2, CDH4, PCMT1, PRTFDC1, EMX2, SLC35D3, YWHAZ, MEIS3, JAKMIP1, CTC1, SEL1L3, CSAD, PDP1, KIF21A, OLR1, GALNT2, PWWP3B, LRRC7, LYPD6,
NOG, PDE4DIP, MFSD6, ZCCHC9, PLEKHA5, DCTN6, ADGRV1, SLC44A2, SCAMP5, COQ6, TIMM9, CACNA1E, SLITRK1, CIART, PPP2R5A, ENY2, MAMLD1, USP45, PHLPP2, RAB24, ZNF322, HM13, SUCLG2, SEMA7A, GTPBP10,
FOXP2, CLNS1A, BRF1, MPDZ, KCNMA1, TPP1, MYO18A, BRIX1, FABP3, FBXW11, PCDH20, GNG3, MAPRE2, HS3ST5, DNAJA1, TP53BP2, ZNF710, RGPD8, SMOC1, RGS14, GM2A, SF1, QTRT1, ADH4, FRA10AC1,
AKAP6, MISO1, SLC43A2, RAB6B, CDKL2, SBDS, CAMKK2, PRAG1, CCT2, UBP1, ATOSB, BTN2A2, SLC35F3, RBBP6, C9orf72, SPIN1, TSPAN14, LZTS2, ENTREP3, TCAIM, KRABD1, GRIN1, TMIE, BCOR, TRAF5,
RCVRN, TMX1, LMBRD1, MTHFD1, ZMIZ2, BUD13, ARHGDIA, MYLK, SESN2, NT5C3A, ZNF133, PKP4, PPIH, SETD2, SYN1, ZNF23, KLK11, PLXNB3, UFL1, MLC1, RGS4, ZNF48, ERMP1, CLIC6, CYFIP2,
SOD2, SERINC1, ARG2, LRRC70, CPE, TSPAN7, ATG13, KDSR, ZFP62, TAF13, GNE, AGPAT5, PTER, RIC3, ANXA6, ACHE, SAMD9L, GABARAPL2, CHML, SORD, CPNE8, F8, NTRK2, ZNF195, PLEKHB1,
WWC3, SEMA5B, HS6ST1, CCSER2, PSD2, EEF1A2, HMGN3, ABLIM2, USP16, FRS2, MB21D2, CYCS, STIM2, DCLK1, ATAD3C

Gene set: telencephalon
An enlarged anterior or upper part of the brain; especially: the expanded anterior portion of the brain that in higher mammals overlies the rest of the brain, consists of cerebral hemispheres and connecting structures, and is considered to be the seat of conscious mental processes. (BRENDA Tissue and Enzyme Source Ontology, BTO_0000239)
